# signal recognition particle binding

Organism: Danio rerio
Source: Gene Ontology annotations
Aspect: molecular function
Evidence codes: IBA biological aspect of ancestor; IEA electronic annotation

Binding to a signal recognition particle.

Genes annotated directly (3):
- derl1 (derlin 1): enables, IBA
- derl3 (derlin 3): enables, IBA
- srpra (SRP receptor subunit alpha): enables, IEA; IBA

Identifier: GO:0005047
Parent terms: is a ribonucleoprotein complex binding
